PMC9886283-Table1.XLSX-target Module Dn symbol-Unnamed 3
Homo sapiens, Enrichr library Rummagene signatures

Study: PMC9886283
Set type: gene sets mined from supplementary tables of open-access papers
Resource: https://rummagene.com/

Labelled down (1344):
A2M, AARS1, ABCC5, ABCC6, ABCD1, ABCF2, ABCF2-H2BK1, ABCF3, ABHD4, ABL1, ACADVL, ACAN, ACAT2, ACBD3, ACE, ACLY, ACOT8, ACOT9, ACTR3, ADAM10, ADAM19, ADAMTS8, ADCY2, ADD3, ADGRB2,
ADGRE2, ADGRE5, ADGRF5, ADGRG1, ADH1A, ADH1B, ADH1C, ADH5, ADI1, ADO, AFF1, AGGF1, AGL, AHNAK, AKAP5, AKAP7, AKR7A2, AKR7A3, AKR7L, AKT1, ALAS1, ALDH7A1, ALDOA, ALKBH1, ALOX15B,
ALOXE3, AMDHD2, AMIGO2, ANGPTL2, ANKRD2, ANO10, ANXA1, ANXA2, ANXA2P2, ANXA4, ANXA7, ANXA9, AP3B1, AP5Z1, APEX1, APOBEC3B, APOBEC3D, APOBEC3F, APOBEC3G, APOBEC3H, APOBR, APP, APPBP2, ARAP3, ARFIP2,
ARG2, ARHGAP1, ARHGAP10, ARHGAP35, ARHGEF11, ARHGEF16, ARHGEF2, ARHGEF7, ARL2, ARMC9, ARNT2, ARPC1A, ARPP19, ARRB2, ASCC3, ASH2L, ASS1, ASXL1, ATF1, ATF5, ATF6, ATG5, ATMIN, ATN1, ATP1B1,
ATP2A3, ATP2C1, ATP5F1E, ATP5F1EP2, ATP5IF1, ATP5MC3, ATP5PD, ATP6V0B, ATP6V1D, ATPAF2, AUNIP, AURKA, AURKB, B4GALT7, B4GAT1, BABAM1, BAD, BAG2, BAG3, BBS9, BCCIP, BCL11B, BCL2L1, BCL7B, BECN1,
BEX4, BIRC5, BLCAP, BLMH, BLTP2, BLVRA, BNIP3, BNIP3L, BPHL, BRD9, BSDC1, BUB1, C1QTNF1, C2CD5, CAB39, CACNA2D1, CACNB3, CALCOCO1, CALU, CALY, CAMSAP2, CANT1, CARF, CASC3, CASK,
CASP3, CASP9, CASQ1, CAST, CAT, CAV1, CBX4, CBX5, CCDC177, CCDC85B, CCDC86, CCK, CCN1, CCN4, CCNA2, CCNB1, CCNB2, CCND3, CCNF, CCNH, CCNL1, CCP110, CCPG1, CCT2, CD320,
CD44, CD5, CD55, CD59, CD68, CD72, CD9, CDC14A, CDC20, CDC25A, CDC25B, CDC25C, CDC34, CDC42, CDC42BPA, CDC6, CDC7, CDCP1, CDH4, CDIP1, CDK1, CDK19, CDK2, CDK4, CDK5RAP1,
CDK7, CDKN1A, CEBPB, CEBPD, CEMIP2, CEND1, CENPF, CEP164, CEP76, CFAP45, CHAC1, CHEK1, CHERP, CHFR, CHGA, CHML, CHMP5, CIAPIN1, CIC, CIITA, CILK1, CIRBP, CKAP4, CLCN6, CLDN15,
CLDN8, CLEC16A, CLIC4, CLN3, CLN8, CLOCK, CLPP, CLSTN1, CLTB, CLTC, CMKLR1, CNDP2, CNP, COA3, COASY, COG2, COG4, COL4A1, COL5A3, COL8A2, COPB2, CORO2B, COX11, COX17, COX8A,
CPE, CPM, CPNE1, CPNE3, CPNE6, CPTP, CRABP2, CREBBP, CRELD1, CRELD2, CRHBP, CRK, CRTAM, CRTAP, CRYZ, CSF1, CSF1R, CSF3, CSK, CSNK1A1, CSNK2A2, CSPP1, CSRNP2, CSRP1, CTH,
CTLA4, CTNND1, CTSL, CTSO, CTSV, CUL9, CXCL10, CXCR6, CYB561, CYCS, CYP19A1, CYP51A1, CYTH1, CYTH4, DAG1, DBP, DCHS1, DCLK2, DCN, DCTD, DCTN5, DCUN1D2, DDAH1, DDB2, DDIT4,
DDR1, DDX21, DDX42, DDX47, DECR1, DEF6, DENND1B, DENR, DEPP1, DERA, DESI2, DFFA, DHDDS, DIPK1A, DLD, DLG3, DLGAP5, DMAC2L, DMXL1, DNAJA3, DNAJB1, DNAJB2, DNAJB4, DNAJB5, DNAJC11,
DNM1L, DNMT3A, DOC2A, DOCK3, DOCK9, DPH2, DPYSL2, DRAM1, DRAP1, DRG1, DTX3, DUSP1, DUSP10, DUSP14, DUSP3, DYNC2I1, DYNLT3, DYRK1B, E2F3, EBI3, EBNA1BP2, EBP, ECD, ECH1, EDC4,
EDN1, EED, EEF1AKMT3, EEF1D, EFCAB14, EFHD1, EGLN3, EHMT2, EIF2B2, EIF2S1, EIF3L, EIF4A3, EIF4EBP1, EIF5, ELAC2, ELAVL1, ELAVL3, ELOVL6, ELP1, EMC1, ENOPH1, ENTPD6, ENTPD7, ENY2, EPB41L2,
EPB41L3, EPB41L4A, EPHB3, EPN2, EPN3, EPRS1, EPS15, ERBIN, ERO1A, ERO1B, ESPL1, ESRRG, ETFB, EXOC7, EXT1, EZH2, EZR, F2RL1, FAM163A, FAM169A, FAM20B, FARP1, FBXL6, FBXO2, FBXO21,
FBXO7, FCER1G, FCGR2A, FCGR2B, FCGR2C, FDFT1, FDPS, FEM1C, FER, FGR, FIBP, FILIP1L, FKBP1A, FKBP1C, FKBP3, FKBP4, FKBPL, FLAD1, FLI1, FLRT1, FN1, FN3KRP, FOLR2, FOLR3, FOSL1,
FOXJ3, FOXM1, FOXO3, FOXO4, FUT1, FUZ, FZD9, G3BP1, GAB1, GABARAPL2, GABPB1, GABRA1, GABRD, GABRG3, GAD2, GADD45A, GALE, GDAP1L1, GDF11, GDF15, GDPD3, GFPT1, GFUS, GGA1, GGPS1,
GGT5, GINS2, GJA1, GLOD4, GLT8D2, GLUD1, GLUD2, GM2A, GMNN, GMPR2, GNA11, GNAI2, GNAS, GNB5, GNPDA1, GOLM1, GOLT1B, GOT1, GPATCH2L, GPC1, GPLD1, GPR132, GRB10, GRB7, GREM2,
GRIA1, GRIK4, GRM5, GRN, GRWD1, GSS, GSTZ1, GTF2A2, GTF2E2, GTF2H4, GTPBP8, GTSE1, H2AJ, H2AZ1, H2BC13, HACD3, HADH, HBP1, HDAC2, HDLBP, HELLS, HLX, HMG20B, HMGCR, HMGCS1,
HMGN5, HMGXB3, HMOX1, HNRNPU, HOXA5, HOXB2, HOXB5, HOXD3, HPRT1, HPSE, HSD17B10, HSPA2, HSPA4, HSPA8, HSPB1, HSPB8, HSPD1, HTATSF1, HYAL3, HYOU1, IARS2, ICAM1, ICE2, ICMT, IDH3G,
IER3, IER5, IFNAR1, IFNGR2, IFRD2, IGF2R, IGFBP3, IL18R1, IL18RAP, IL1B, IL21R, IL22RA1, ILK, IMPDH1, IMPDH2, ING4, INPP1, INSIG1, INSR, INTS3, INTS9, IPO9, IQGAP1, IRX4, ISYNA1,
ITFG1, ITGA10, ITGA4, ITGAE, ITGB1BP1, ITGB5, ITPKC, IZUMO4, JADE2, JAG1, JAK1, JCAD, JMJD6, KANK3, KANSL1L, KAT6A, KBTBD4, KCNB1, KCNH2, KCNH6, KCNK12, KCTD5, KDELR2, KDM2A, KDM3A,
KDM5B, KDM8, KEAP1, KHDC4, KIDINS220, KIF14, KIF18B, KIF20A, KIF2C, KIFAP3, KIFBP, KIRREL1, KLF3, KLHL20, KLHL21, KLHL3, KLRD1, KPNA2, KRT8, KTN1, L3MBTL1, LAP3, LBR, LDAF1, LDB2,
LDHB, LDOC1, LETMD1, LGALS1, LGMN, LIG1, LILRA1, LILRA2, LILRA3, LILRA4, LILRA6, LILRB1, LILRB2, LILRB5, LIMK1, LIMK2, LIN37, LIPA, LIPE, LMBRD1, LMO3, LPAR3, LPGAT1, LRP10, LRPAP1,
LRRC41, LRRC8D, LRRK1, LSM4, LSM5, LSM6, LSM7, LTBP1, LYPLA1, MAGEL2, MAK, MAK16, MAN1A1, MAN2B1, MAP4K4, MAP7, MAPK11, MAPK1IP1L, MAPK6, MAPK8IP2, MAPK9, MAPKAPK2, MAPRE2, MAST2, MAT2A,
MATK, MBIP, MBNL1, MCC, MCM10, MCM2, MCM3, MCM6, MCOLN3, MCPH1, MCUR1, ME2, MED24, MED25, MED28, MEGF6, MELK, MEST, METTL9, MEX3C, MFAP1, MIF, MINDY2, MKI67, MKNK1,
MLEC, MLPH, MMD, MME, MNAT1, MORC2, MORC3, MOSPD2, MPST, MPZL1, MRNIP, MRPL12, MRPL13, MRPL19, MRPL20, MRPL42, MRPS16, MRPS2, MRPS7, MRS2, MSH3, MT1X, MT2A, MTERF3, MTF2,
MTFR1, MTHFD2, MUS81, MVP, MYBL2, MYCBP, MYD88, MYL9, MYO15B, MYO1D, N4BP1, NADSYN1, NAIP, NAMPT, NARF, NCAPD2, NCAPG2, NCK2, NCOA3, NCOR1, NDC1, NDNF, NDST3, NDUFA9, NDUFS1,
NEIL1, NEK1, NELFCD, NENF, NEO1, NET1, NFE2L2, NFIL3, NFIX, NFKB1, NFYA, NHERF2, NIPAL3, NIPSNAP1, NIT1, NLE1, NMNAT2, NMT1, NOLC1, NOP16, NOP53, NOP56, NOSIP, NOTCH1, NPC1,
NPDC1, NPEPL1, NPTX2, NR2F6, NRAS, NRBP1, NRIP1, NRTN, NSD2, NSMAF, NT5DC2, NUCB2, NUDC, NUDCD3, NUDT13, NUDT9, NUP62, NUP85, NUP88, NUP93, NUPR1, NUSAP1, NVL, OLFML1, OMG,
ORC1, ORC5, OS9, OSBPL10, OSBPL2, OTUB1, OTUB2, OXA1L, OXLD1, OXSR1, PAFAH1B1, PAFAH1B3, PAFAH2, PAK1IP1, PAK4, PALM, PAPOLG, PAPSS2, PAQR4, PARP1, PARP2, PAWR, PCBD1, PCCB, PCGF3,
PCK2, PCLAF, PCM1, PCMT1, PCNA, PCNX2, PDGFB, PDHX, PDIA6, PDLIM1, PDLIM7, PDS5A, PEA15, PEBP1, PEG10, PEPD, PFDN1, PFKL, PFN1, PGAM1, PGAM4, PGAP1, PGM1, PGRMC1, PHB1,
PHC3, PHGDH, PHKA1, PHKB, PHLDA1, PI4K2A, PIAS4, PIGV, PIK3C2B, PIK3C2G, PIK3CA, PIK3R3, PIKFYVE, PIN1, PIP4K2B, PIP5K1C, PLA2G15, PLA2G4A, PLAGL1, PLBD1, PLCB3, PLCH2, PLEKHA5, PLEKHG6, PLEKHH3,
PLEKHM1, PLEKHO1, PLEKHO2, PLIN2, PLK1, PLN, PLOD3, PLS1, PLSCR1, PLTP, PLXNA1, PMAIP1, PMM2, PMVK, PNO1, PNP, POLA1, POLM, POLR2G, POLR2I, POLR2K, POP4, PORCN, PPA2, PPARA,
PPAT, PPIE, PPP1CB, PPP1R16B, PPP2CB, PPP2R3C, PPP2R5A, PPP2R5E, PPP6R2, PRAF2, PRCP, PRDM4, PRG4, PRKACA, PRKAG2, PRKCD, PROZ, PRP4K, PRPF4, PRR14, PRR16, PRR7, PRRX1, PRSS23, PRUNE2,
PSMA4, PSMB10, PSMB5, PSMB9, PSMC3IP, PSMD4, PSMD8, PSMD9, PSME1, PSME2, PSMG1, PSMG2, PTK2, PTK6, PTN, PTPN1, PTPN12, PTPN4, PTPRF, PTPRH, PTPRK, PTPRU, PTTG1, PTTG2, PTTG3P,
PUDP, PUF60, PURA, PWP1, PXN, PYCR1, PYGL, QDPR, QPRT, RAB11FIP2, RAB36, RAB4B, RABGAP1, RAC1, RAD51AP1, RAD9A, RAE1, RAI14, RALB, RAMP3, RAN, RANBP10, RAPGEF5, RASA1, RBBP6,
RBFOX2, RBM12B, RBM34, RBM4, RBM6, RCBTB2, REEP5, REL, RERE, RFC2, RFPL1, RFPL2, RFPL3, RFPL4A, RFPL4AL1, RFTN1, RFX3, RGCC, RGS12, RGS19, RHEB, RHOA, RHOBTB2, RING1, RMDN3,
RND3, RNF19B, RNH1, RNMT, RNPS1, RPA1, RPA2, RPA3, RPIA, RPL18, RPL22, RPL28, RPL36A, RPL36AL, RPN1, RPP30, RPS4X, RPS6, RPS6KA1, RRAGA, RRAGC, RREB1, RRP1, RRP1B, RRS1,
RTN2, RUVBL1, RWDD2A, RXRA, RXYLT1, S100A13, S100A6, S100B, S1PR5, SACM1L, SART1, SCAMP5, SCARB1, SCARF1, SCCPDH, SCGN, SCP2, SCRN1, SDC1, SDHB, SDHD, SELENOT, SEMA3A, SEMA3C, SEMA3F,
SEMA4C, SENP6, SERBP1, SF3B4, SFPQ, SGCB, SGF29, SH2B1, SH2B3, SH3BGR, SH3GL3, SH3YL1, SHB, SIM1, SIRT2, SIRT5, SKIC2, SKIC8, SLC10A3, SLC12A6, SLC15A3, SLC17A5, SLC25A28, SLC25A4, SLC25A46,
SLC26A6, SLC2A6, SLC34A2, SLC35A1, SLC35B1, SLC35E2A, SLC35E2B, SLC38A1, SLC38A7, SLC5A6, SLC8A1, SLC9A6, SMARCAL1, SMARCC1, SMARCD2, SMC1A, SMC4, SMC6, SMG6, SMNDC1, SMS, SNAI2, SNCG, SNRNP25, SNX27,
SNX6, SOS1, SOX18, SOX4, SPAG7, SPAG9, SPATA2L, SPATA6, SPON2, SPR, SPRED2, SPTLC2, SQOR, SQSTM1, SRPX2, SS18, SSBP3, SSPN, ST8SIA5, STAMBP, STARD5, STAT3, STIMATE, STK17B, STK24,
STK25, STMN1, STN1, STUB1, STX1A, STX4, STXBP2, SUGP2, SUPT3H, SUPV3L1, SURF2, SUZ12, SV2A, SYDE1, SYNE3, SYNPO, SYNRG, SYPL1, TACC3, TADA3, TAGLN3, TAP2, TARBP1, TARDBP, TBC1D17,
TBC1D30, TBCB, TBCC, TBP, TBPL1, TBR1, TCEA2, TCF21, TCIRG1, TCTN3, TDP1, TENT4A, TERF1, TERF2IP, TET3, TFAP2A, TFDP1, TFDP3, TFG, TFPI2, TGFB1I1, TGFB3, TGFBI, TGS1, THAP11,
THOC6, THYN1, TIMELESS, TIMM17B, TIMM9, TIMP1, TINF2, TIPIN, TIPRL, TJAP1, TKT, TLCD3A, TLE1, TLK1, TLN2, TM4SF1, TM9SF2, TM9SF3, TMBIM6, TMC6, TMCO1, TMED10, TMED3, TMEM109, TMEM115,
TMEM151B, TMEM158, TMEM231, TMEM254, TMEM35A, TMEM39A, TMEM50A, TMEM53, TMEM97, TMPO, TNFRSF12A, TNFRSF17, TNFRSF21, TNFSF15, TNIP1, TNKS, TNMD, TNNI3, TNNT1, TNS1, TOMM34, TOMM70, TOP2A, TOPBP1, TOR1A,
TOX3, TP53BP1, TP53BP2, TPD52L2, TPI1, TPM1, TPRA1, TPX2, TRAK2, TRAM2, TRAP1, TRAPPC10, TRAPPC3, TRIB3, TRIM2, TRIM27, TRIM45, TRIM46, TRIM62, TRIM66, TRIT1, TRMT2A, TRPC6, TSC1, TSC22D1,
TSEN2, TSKU, TSPAN15, TSPAN2, TSPAN3, TSPAN4, TSR3, TTC12, TTC9, TTK, TUBA1A, TUBB6, TUBG2, TWF2, TXLNA, TXLNG, TXNDC9, TXNRD1, TXNRD3, TYK2, TYMS, TYROBP, UBAC1, UBE2A, UBE2C,
UBE2M, UBE2Q1, UBE2S, UBE3B, UBE3C, UBE4A, UBL4A, UBR7, UBXN2B, UCK2, UCP3, UFM1, UGCG, UGDH, ULK1, UNC119, UNC13A, UQCRB, UQCRFS1, UQCRFS1P1, URB1, USP1, USP22, USP3, USP32,
USP46, USP6, USP7, USP8, UVRAG, VAMP1, VAMP8, VAPB, VAT1, VDAC1, VEGFA, VGLL4, VIL1, VPS13A, VPS37C, VRK1, WASHC3, WASHC4, WASHC5, WDR47, WDR62, WDTC1, WFS1, WIPF2, WLS,
WNT4, XBP1, XDH, XPNPEP1, XYLT2, YBX3, YIPF4, YIPF6, YJU2B, YKT6, YME1L1, ZBTB17, ZBTB48, ZDHHC6, ZFAND1, ZFP36, ZFP64, ZMYM3, ZNF117, ZNF174, ZNF184, ZNF202, ZNF274, ZNF277, ZNF281,
ZNF354A, ZNF395, ZNF451, ZNF490, ZNF557, ZNF558, ZNF595, ZNF7, ZNF708, ZNF716, ZNF718, ZNF726, ZNF728, ZNF732, ZNF76, ZNF787, ZNF880, ZNF90, ZWINT
